# developmental and epileptic encephalopathy 89

Organism: Rattus norvegicus
Source: Alliance of Genome Resources disease annotations
Evidence codes: IEA electronic annotation

A developmental and epileptic encephalopathy characterized by onset in the first days or months of life of seizures, profound global developmental delay with impaired intellectual development, absent speech, axial hypotonia, and spastic quadriparesis that has material basis in homozygous or compound heterozygous mutation in the GAD1 gene on chromosome 2q31.1.

Associated genes (1):
- Gad1 (glutamate decarboxylase 1): implicated via orthology, IEA based on GAD1 (Hsa)

Identifier: DOID:0112223
Synonyms: DEE89; early infantile epileptic encephalopathy 89
Parent terms: is a early infantile epileptic encephalopathy; is a autosomal recessive disease; is a developmental and epileptic encephalopathy
